Organism: Homo sapiens
Source: DGIdb

Targets (4):
- EYA2 (EYA transcriptional coactivator and phosphatase 2): DTC
- NFE2L2 (NFE2 like bZIP transcription factor 2): DTC
- HSP90AA1 (heat shock protein 90 alpha family class A member 1): DTC
- TARDBP (TAR DNA binding protein): DTC

Compound: SJ000032154
